cerebellum morphogenesis
Danio rerio, ZFIN single-gene phenotypes, by affected structure or process

The process in which the anatomical structure of the cerebellum is generated and organized. The cerebellum is the portion of the brain in the back of the head between the cerebrum and the pons. The cerebellum controls balance for walking and standing, modulates the force and range of movement and is involved in the learning of motor skills.

Identifier: GO:0021587
Parent terms: is a anatomical structure morphogenesis; part of cerebellum development; part of hindbrain morphogenesis
Child terms with annotated genes: cerebellum formation (1); cerebellum structural organization (2); cerebellar cortex morphogenesis (13)
Aspect: biological process

Genes whose perturbation gives this phenotype (4):
- apc (APC regulator of WNT signaling pathway): (disrupted) apc<zf134/zf134> ZDB-PUB-090429-13
- met (MET proto-oncogene, receptor tyrosine kinase): (disrupted) WT + MO1-met + MO6-met ZDB-PUB-090914-33; (disrupted) knu3Tg + MO1-met + MO6-met ZDB-PUB-090914-33
- arl13b (ARF like GTPase 13B): (decreased process quality) arl13b<hi459Tg/hi459Tg> ZDB-PUB-200820-2; (decreased process quality) nl1Tg + MO1-arl13b ZDB-PUB-200820-2
- roraa (RAR-related orphan receptor A, paralog a): (decreased process quality) nl1Tg + CRISPR2-roraa ZDB-PUB-181212-28; (decreased process quality) WT + CRISPR1-roraa ZDB-PUB-181212-28; (decreased process quality) nl1Tg + MO1-roraa ZDB-PUB-181212-28; 3 more

Further genes annotated to more specific terms (13):
- atoh1c (atonal bHLH transcription factor 1c)
- atp13a2 (ATPase cation transporting 13A2)
- atxn7 (ataxin 7)
- cep290 (centrosomal protein 290)
- dab1a (DAB adaptor protein 1a)
- disc1 (DISC1 scaffold protein)
- exosc3 (exosome component 3)
- exosc8 (exosome component 8)
- klf8 (KLF transcription factor 8)
- nrg1 (neuregulin 1)
- rbm7 (RNA binding motif protein 7)
- reln (reelin)
- vldlr (very low density lipoprotein receptor)
